# Mst2 histone acetyltransferase complex

Organism: Homo sapiens
Source: Enrichr library Jensen COMPARTMENTS
Set type: proteins located in a subcellular compartment
Resource: http://compartments.jensenlab.org/

Genes (97):
CRX IFIT1 RASSF5 RUNX3 KRAS ARAF RGCC NF2 MAP4K2 TTK STK38L RAF1 IRAK4 MITF DOCK8 ITCH DVL2 LATS1 HNRNPH2 KAT6A GAK FAT4 STK3 ITGAE TAOK1
IL17C TBK1 MOB1B RASSF6 RASSF1 YAP1 HIPK2 GFER KSR2 PCBP2 AMOT S100A11 CHD1 ISG20 STK24 PEBP1 TAOK2 MBP LDB3 TEAD3 HSA-MIR-335-5P KIF11 RASSF2 DAPK1 ECSIT
STK25 STK4 CNKSR1 SIK2 PPP1CC NEK2 DHCR7 AJUBA MAP2K7 STK26 ATF1 STK38 FOXO3 HNRNPH1 SAV1 ALPL KAT2A MOB1A TEAD1 TEAD4 PPP4C TCEAL9 MPST CROCC ASCL2
MAP3K11 SLMAP LATS2 TST AKT1 IL5 AMOTL1 CLK4 TEAD2 RMST MOB2 OAS2 GPC3 WWTR1 IRF9 EWSR1 OAS1 STK39 AMOTL2 CCN2 ISG15 TAFAZZIN
